Gene list: DAGLB
Species: Homo sapiens
Database: Harmonizome dataset Pathway Commons Protein-Protein Interactions
Description: diacylglycerol lipase, beta.  (NCBI Entrez Gene Database, 221955)
Link: http://www.ncbi.nlm.nih.gov/gene/221955
Set type: interacting protein
Association: protein-protein associations from low-throughput or high-throughput protein-protein interaction data
Measurement: association by data aggregation

Genes (265):
AARS1 ABAT ABCF1 ACAA1 ACAD9 ACLY ACO2 ACSL3 ACTB ACTC1 ACTN1 ACTN4 AHNAK ALDOA ALDOC ANP32A ANP32B ANXA2 AP3D1 APEX1 ARF1 ARFGEF1 ARFGEF2 ARHGAP1 ARPC4
ASNS ATAD3A ATAD3B ATIC ATP2A2 ATP2B1 ATP5F1B ATP5PF ATXN10 BTRC BZW1 CAD CAND1 CCT7 CDC73 CDK2 CDK5 CFL1 CLIC1 CLTC CLTCL1 CNDP2 CNR1 CNTNAP1 COPA
COPG1 CS CSE1L CTSD CTTN CUL1 CUL3 CYB5R1 DCPH1 DDX3X DHX29 DHX9 DNM1L DSP DTD1 DYNC1H1 ECPAS EEF1A1 EEF1A2 EEF1G EEF2 EIF4A1 EIF4G3 ENO1 ESYT1
ETFA EZR FASN FASTKD4 FBXW11 FERMT2 FIS1 FKBP1A FLNA FLNB G6PD GANAB GAPDH GARS1 GOT1 GPI GSN GTF3C4 HADHA HADHB HDHD5 HEBP2 HNRNPA2B1 HNRNPK HSD17B12
HSP90AA1 HSP90AB1 HSP90B1 HSPA1B HSPA5 HSPA8 HSPA9 HSPB1 HSPD1 HSPE1 HSPH1 HUWE1 HYOU1 IDH1 IDH2 INPP4B IPO7 IPO9 IQGAP1 JUP KPNB1 KRT10 KRT18 KRT19 KRT77
KRT8 KYNU LDHA LRPPRC MARK2 MCM5 MDH2 MED14 MOGS MTHFD1 MYH10 MYH9 NACA NEDD8 NHERF1 NIF3L1 NME1 NME2 NPEPPS NPM1 NRF1 NSDHL NUMA1 OPA1 OTUB1
OXSR1 P4HB PABPC1 PCBP1 PCK2 PDIA3 PDIA4 PFKL PFKP PFN1 PGK1 PGM2 PHGDH PIP4P1 PISD PKLR PKM PLCB3 PPP2R2D PPP2R5E PRDX1 PRDX2 PRDX3 PRDX6 PREB
PRKAR2A PRKDC PRPF8 PRXL2A PSMA5 PSMA7 PSMB2 PSMC1 PSMC6 PSMD2 PSMD6 PUS1 PYGB RAB10 RAB1A RAB7A RACK1 RAN RAP2C RPL18 RPL31 RPLP0 RPS10 RPS11 RPS14
RPS16 RPS19 RPS2 RPS24 RPS25 RPS7 RTCB RTN3 RTN4 RUVBL1 SARS1 SCAMP3 SEC22B SEC23A SF3B1 SGPL1 SHMT2 SIN3A SKP1 SLC27A4 SLC3A2 SLIRP SPTAN1 SSBP1 SYNCRIP
SYNE1 TAGLN2 TIMM44 TKT TMED10 TMEM192 TMX1 TNPO2 TPI1 TPM1 TRAP1 TRIM25 TRIM28 TUBA1A TUBA1B TUBA1C TUBA3C TUBB TUBB1 TUBB2A TUBB3 TUBB4B TXN UBC UBE2L3
UGDH VCL VCP VPS45 WDR1 XPO1 XPO5 XRCC5 XRCC6 YBX1 YBX3 YWHAB YWHAE YWHAZ ZNFX1
